FERM, N-terminal
Homo sapiens, Harmonizome dataset InterPro Predicted Protein Domain Annotations

Link: https://www.ebi.ac.uk/interpro/entry/IPR018979
Set type: protein domain
Association: protein-protein domain associations by sequence similarity to domain signatures
Measurement: association by computational motif search

Genes (33):
- EPB41L1 (erythrocyte membrane protein band 4.1 like 1)
- PTPN3 (protein tyrosine phosphatase non-receptor type 3)
- NF2 (NF2, moesin-ezrin-radixin like (MERLIN) tumor suppressor)
- EPB41L5 (erythrocyte membrane protein band 4.1 like 5)
- TLN2 (talin 2)
- RDX (radixin)
- FARP2 (FERM, ARH/RhoGEF and pleckstrin domain protein 2)
- FERMT1 (FERM domain containing kindlin 1)
- EPB41L3 (erythrocyte membrane protein band 4.1 like 3)
- EZR (ezrin)
- FRMD6 (FERM domain containing 6)
- MSN (moesin)
- FRMD7 (FERM domain containing 7)
- FRMPD2 (FERM and PDZ domain containing 2)
- EPB41L4A (erythrocyte membrane protein band 4.1 like 4A)
- FRMD3 (FERM domain containing 3)
- EPB41L2 (erythrocyte membrane protein band 4.1 like 2)
- PTPN21 (protein tyrosine phosphatase non-receptor type 21)
- EPB41 (erythrocyte membrane protein band 4.1)
- PTPN4 (protein tyrosine phosphatase non-receptor type 4)
- FRMPD1 (FERM and PDZ domain containing 1)
- FRMD5 (FERM domain containing 5)
- FRMD4B (FERM domain containing 4B)
- FRMD1 (FERM domain containing 1)
- PTPN14 (protein tyrosine phosphatase non-receptor type 14)
- PTPN13 (protein tyrosine phosphatase non-receptor type 13)
- TLN1 (talin 1)
- MYO7A (myosin VIIA)
- FERMT2 (FERM domain containing kindlin 2)
- FRMD4A (FERM domain containing 4A)
- MYLIP (myosin regulatory light chain interacting protein)
- FARP1 (FERM, ARH/RhoGEF and pleckstrin domain protein 1)
- EPB41L4B (erythrocyte membrane protein band 4.1 like 4B)
